Naja atra: curated Gene Ontology annotations
Source: UniProt-GOA
Evidence codes: EXP inferred from experiment; IDA direct assay; ISS sequence or structural similarity; NAS non-traceable author statement

extracellular region (cellular component, GO:0005576)
- P80958 (Cobrotoxin-b): located in, EXP PMID:9498573
- P60308 (Cytotoxin SP15c): located in, EXP PMID:10708798
- P01442 (Cytotoxin 2): located in, NAS PMID:849468
- P61898 (Venom nerve growth factor): located in, EXP PMID:1002678
- P60309 (Cytotoxin SP15d): located in, EXP PMID:10708798
- P60306 (Cytotoxin SP13b): located in, EXP PMID:10708798
- P0C944 (Cytotoxin najalgesin): located in, EXP PMID:18765245
- P60304 (Cytotoxin 1): located in, EXP PMID:1147930
- P01443 (Cytotoxin 4): located in, EXP PMID:992063
- P80245 (Cytotoxin 6): located in, EXP PMID:8193587
- P0C547 (Cardiotoxin-like basic polypeptide ah): located in, EXP PMID:17277458
- Q9DEQ3 (Neurotoxin homolog NL1): located in, ISS
- A8QL58 (L-amino-acid oxidase): located in, EXP PMID:18180850
- Q91126 (Cardiotoxin 7a): located in, ISS
- P60301 (Cytotoxin 3): located in, EXP PMID:5518165
- P62375 (Cytotoxin A5): located in, EXP PMID:4091854
- Q9W716 (Cytotoxin homolog 5V): located in, ISS
- P85429 (Cytotoxin 1f): located in, EXP PMID:18438973
- P60770 (Cobrotoxin): located in, EXP PMID:5820687
- E2ITZ3 (Alpha-elapitoxin-Na1a): located in, EXP PMID:32473162
- P60307 (Cytotoxin SP15a): located in, EXP PMID:10708798
- Q91996 (Cardiotoxin 7''): located in, ISS
- Q91137 (Cytotoxin homolog 5): located in, ISS
- P60814 (Probable weak neurotoxin NNAM2I): located in, ISS
- Q5ZPJ7 (Kunitz-type serine protease inhibitor NACI): located in, EXP PMID:14990218
- Q8UUK0 (Cytotoxin homolog Clbp-3): located in, ISS
- D9IX97 (Natriuretic peptide Na-NP): located in, EXP PMID:21050868
- P0DUK7 (Mu-elapitoxin-Na1a): located in, EXP PMID:30804211
- A0A2D0TC04 (Venom phosphodiesterase): located in, ISS

host extracellular region (cellular component, GO:0043655)
- A8QL59 (Zinc metalloproteinase-disintegrin-like NaMP): located in, ISS

membrane (cellular component, GO:0016020)
- A0A2I4HXH5 (Snake venom 5'-nucleotidase): located in, ISS

defense response to bacterium (biological process, GO:0042742)
- B6S2X0 (Cathelicidin-related antimicrobial peptide Na_CRAMP): involved in, ISS

defense response to fungus (biological process, GO:0050832)
- B6S2X0: involved in, ISS

innate immune response (biological process, GO:0045087)
- B6S2X0: involved in, NAS PMID:18620012

killing of cells of another organism (biological process, GO:0031640)
- B6S2X0: involved in, ISS

venom-mediated fibrinogenolysis (biological process, GO:0044485)
- A8QL59: involved in, ISS in interaction with taxon 9606

venom-mediated hemorrhage (biological process, GO:0044358)
- A8QL59: involved in, ISS in interaction with taxon 9606

venom-mediated suppression of platelet aggregation (biological process, GO:0044477)
- A8QL59: involved in, ISS in interaction with taxon 9606

venom-mediated vasodilation (biological process, GO:0044551)
- D9IX97: involved in, IDA PMID:21050868

5'-nucleotidase activity (molecular function, GO:0008253)
- A0A2I4HXH5: enables, ISS

ADP phosphatase activity (molecular function, GO:0043262)
- A0A2D0TC04: enables, ISS

L-amino-acid oxidase activity (molecular function, GO:0001716)
- A8QL58: enables, EXP PMID:18180850

metalloendopeptidase activity (molecular function, GO:0004222)
- A8QL59: enables, ISS

metalloendopeptidase inhibitor activity (molecular function, GO:0008191)
- P61898: enables, ISS
